GO term: carboxylic acid binding
Species: Bos taurus
Database: Gene Ontology annotations
Description: Binding to a carboxylic acid, an organic acid containing one or more carboxyl (COOH) groups or anions (COO-).
Identifier: GO:0031406
Parent terms: is a anion binding; is a organic acid binding
Child terms with annotated genes: hyaluronic acid binding (20); folic acid binding (3); glycine binding (8); glutamate binding (2); L-ascorbic acid binding (16); monocarboxylic acid binding (53); sialic acid binding (10); arginine binding (3); icosanoid binding (2); L-leucine binding (3); serine binding (1); L-DOPA binding (1); L-tyrosine binding (2); heparan sulfate binding (5); ganglioside GM1 binding (2); ganglioside GM2 binding (1); ganglioside GT1b binding (2); ganglioside GP1c binding (1)
Aspect: molecular function
Evidence codes: IEA electronic annotation

Genes annotated directly (2):
- HIF1AN (hypoxia inducible factor 1 subunit alpha inhibitor): enables, IEA
- PCK1 (phosphoenolpyruvate carboxykinase 1): enables, IEA

Further genes annotated to more specific terms (126):
20ALPHA-HSD, ACAN, ACOX1, ACOX3, ACOXL, ADH5, ADIPOQ, AKR1C4, ALB, ALOX5AP, AMT, BCAN, C1QBP, CASTOR1, CD33, CD44, CRABP1, CRABP2, CYP26A1, CYP26B1, CYP26C1, CYP27C1, CYP2W1, EGLN1, EGLN2,
EGLN3, EPDR1, FABP1, FABP12, FABP2, FABP3, FABP4, FABP5, FABP6, FABP7, FABP9, FOLR1, FTCD, FTCDNL1, FURIN, GFRA2, GLRA1, GLRA3, GLRA4, GLRB, GPR143, GRIN1, GRIN2B, GRM7, HAPLN1,
HAPLN2, HAPLN3, HAPLN4, HLCS, HMCN2, HMMR, HNF4A, HYAL2, ID3, IMPG1, IMPG2, ITIH2, LOC101906939, LOC112443696, LOC132342107, LOC132345588, LOC506594, LOC614923, LOC618463, LOC783879, LOC789748, LYVE1, MAG, NAPEPLD, NCAN,
NDUFAB1, NOD2, NR1H4, NR2F2, NRTN, OGFOD1, OGFOD2, OGFOD3, P3H1, P3H2, P3H3, P4HA1, P4HA2, P4HA3, P4HTM, PAEP, PC, PLA2G1B, PLOD1, PLOD2, PLOD3, PMP2, PPARD, PPIA, PRR7,
PSAP, PTGDS, RBP1, RBP5, RXRA, SELE, SELL, SELP, SERPINA5, SESN2, SESN3, SLC1A3, SLC7A6, SRR, STAB1, STAB2, SUSD5, TM4SF5, TMEM175, TNFAIP6, TNFRSF11B, TULP3, UBR1, UCP1, VCAN,
YARS2
